Organism: Sus scrofa
Source: Gene Ontology annotations
Aspect: biological process
Evidence codes: IEA electronic annotation; ISS sequence or structural similarity

Genes annotated directly (1):
- EIF2S1 (eukaryotic translation initiation factor 2 subunit alpha): involved in, ISS; IEA

Genes annotated directly: involved in, IEA (4):
- RPAP2 (RNA polymerase II associated protein 2)
- ATF4 (activating transcription factor 4)
- NFE2L2 (NFE2 like bZIP transcription factor 2)
- EIF2AK3 (eukaryotic translation initiation factor 2 alpha kinase 3)

GO term: PERK-mediated unfolded protein response
The series of molecular signals mediated by the endoplasmic reticulum membrane stress sensor PERK (PKR-like ER kinase). Begins with activation of PERK in response to endoplasmic reticulum (ER) stress and ends with regulation of a downstream cellular process, e.g. transcription. The main substrate of PERK is the translation initiation factor eIF2alpha. Serine-phosphorylation of eIF2alpha by PERK inactivates eIF2alpha and inhibits general protein translation. In addition, eIF2alpha phosphorylation preferentially increases the translation of selective mRNAs such as ATF4 (activating transcription factor 4), which up regulates a subset of UPR genes required to restore folding capacity.
Identifier: GO:0036499
Synonyms: endoplasmic reticulum unfolded protein response; PERK signaling; PERK branch of UPR; PKR-like ER kinase signal transduction; UPR signaling by PERK stress sensor
Parent terms: is a ER-nucleus signaling pathway; is a endoplasmic reticulum unfolded protein response; is a integrated stress response signaling
